# GOBP_NEGATIVE_REGULATION_OF_PEPTIDYL_SERINE_PHOSPHORYLATION

Organism: Mus musculus
Source: MSigDB 2026.2.Mm, GO biological process

negative regulation of peptidyl-serine phosphorylation

Members (15):
- Bak1 (BCL2-antagonist/killer 1)
- Bax (BCL2-associated X protein)
- Bdkrb2 (bradykinin receptor, beta 2)
- Cnksr3 (Cnksr family member 3)
- Dmtn (dematin actin binding protein)
- Epm2a (epilepsy, progressive myoclonic epilepsy, type 2 gene alpha)
- Gadd45a (growth arrest and DNA-damage-inducible 45 alpha)
- Grk2 (G protein-coupled receptor kinase 2)
- Hgf (hepatocyte growth factor)
- Inpp5j (inositol polyphosphate 5-phosphatase J)
- Inpp5k (inositol polyphosphate 5-phosphatase K)
- Ogt (O-linked N-acetylglucosamine (GlcNAc) transferase (UDP-N-acetylglucosamine:polypeptide-N-acetylglucosaminyl transferase))
- Paqr3 (progestin and adipoQ receptor family member III)
- Pten (phosphatase and tensin homolog)
- Rassf2 (Ras association (RalGDS/AF-6) domain family member 2)

Exact source: GO:0033137
